regulation of protein localization to cilium
Homo sapiens, Gene Ontology annotations

Any process that modulates the frequency, rate or extent of protein localization to cilium.

Identifier: GO:1903564
Parent terms: is a regulation of protein localization
Regulates: regulates protein localization to cilium
Child terms with annotated genes: negative regulation of protein localization to cilium (5); positive regulation of protein localization to cilium (7); regulation of protein localization to ciliary membrane (5)
Aspect: biological process
Evidence codes: IMP mutant phenotype

Genes annotated directly (1):
- CCDC66 (coiled-coil domain containing 66): involved in, IMP PMID:28235840

Further genes annotated to more specific terms (12):
- ARRB1 (arrestin beta 1)
- CCDC88A (coiled-coil and HOOK domain protein 88A)
- CROCC (ciliary rootlet coiled-coil, rootletin)
- DRC4 (dynein regulatory complex subunit 4)
- DZIP1 (DAZ interacting zinc finger protein 1)
- EFCAB7 (EF-hand calcium binding domain 7)
- ENTR1 (endosome associated trafficking regulator 1)
- GDI2 (GDP dissociation inhibitor 2)
- GRK2 (G protein-coupled receptor kinase 2)
- GSK3B (glycogen synthase kinase 3 beta)
- IFT27 (intraflagellar transport 27)
- LZTFL1 (leucine zipper transcription factor like 1)
